Set: Fetal Development-L2-Adrenal-Lymphoid Cells
Species: Homo sapiens
Database: Enrichr library Azimuth 2023
Set type: marker genes of a cell type
Resource: https://azimuth.hubmapconsortium.org/

Genes (9):
- CYP21A2 (cytochrome P450 family 21 subfamily A member 2)
- DHCR24 (24-dehydrocholesterol reductase)
- GNLY (granulysin)
- LINC00861 (long independently transcribed non-coding RNA 861)
- PRF1 (perforin 1)
- PTPRC (protein tyrosine phosphatase receptor type C)
- PYHIN1 (pyrin and HIN domain family member 1)
- STAR (steroidogenic acute regulatory protein)
- SULT2A1 (sulfotransferase family 2A member 1)
